Kinase: p90RSK/Rps6ka1
Species: Rattus norvegicus
Database: PTMsigDB
Category: kinase substrate sites curated by PhosphoSitePlus

Substrates and sites (9):
- Cebpb (CCAAT/enhancer binding protein beta): S105
- Creb1 (cAMP responsive element binding protein 1): S133
- Fos (Fos proto-oncogene, AP-1 transcription factor subunit): S362
- L1cam (L1 cell adhesion molecule): S1154
- Nfkbia (NFKB inhibitor alpha): S32; S36
- Nos1 (nitric oxide synthase 1): S847
- O88778: S2845
- Q9JIA3: S23; S19
- Slc9a1 (solute carrier family 9 member A1): S707
